LINC02494
Homo sapiens, Enrichr library lncHUB lncRNA Co-Expression

Set type: genes whose expression correlates most with the named gene across public RNA-seq samples
Resource: https://amp.pharm.mssm.edu/lnchub/

Genes (100):
- A2ML1 (alpha-2-macroglobulin like 1)
- ATG4D (autophagy related 4D cysteine peptidase)
- TMPRSS11B (transmembrane serine protease 11B)
- RAB11B (RAB11B, member RAS oncogene family)
- SMARCA4 (SWI/SNF related BAF chromatin remodeling complex subunit ATPase 4)
- TIMM29 (translocase of inner mitochondrial membrane 29)
- SPRR1A (small proline rich protein 1A)
- PPL (periplakin)
- KRI1 (KRI1 homolog)
- CRYBG2 (crystallin beta-gamma domain containing 2)
- LY6G6C (lymphocyte antigen 6 family member G6C)
- EPS8L1 (EPS8 signaling adaptor L1)
- KLK13 (kallikrein related peptidase 13)
- RNF225 (ring finger protein 225)
- MAB21L4 (mab-21 like 4)
- KRT13 (keratin 13)
- IL1RN (interleukin 1 receptor antagonist)
- TGM5 (transglutaminase 5)
- RNF222 (ring finger protein 222)
- KRT3 (keratin 3)
- MAB21L3 (mab-21 like 3)
- RNASE7 (ribonuclease A family member 7)
- OR6N2 (olfactory receptor family 6 subfamily N member 2)
- SPINK5 (serine peptidase inhibitor Kazal type 5)
- CERS3 (ceramide synthase 3)
- SPC24 (SPC24 component of NDC80 kinetochore complex)
- VSIG10L (V-set and immunoglobulin domain containing 10 like)
- ODF4 (outer dense fiber of sperm tails 4)
- ANKRD31 (ankyrin repeat domain 31)
- ZNF426 (zinc finger protein 426)
- YOD1 (YOD1 deubiquitinase)
- RPTN (repetin)
- RAET1E (retinoic acid early transcript 1E)
- DENND2C (DENN domain containing 2C)
- SPRR2B (small proline rich protein 2B)
- TMEM40 (transmembrane protein 40)
- SBSN (suprabasin)
- LYPD3 (LY6/PLAUR domain containing 3)
- SULT2B1 (sulfotransferase family 2B member 1)
- CIMAP2 (ciliary microtubule associated protein 2)
- SPINK7 (serine peptidase inhibitor Kazal type 7)
- OR2Z1 (olfactory receptor family 2 subfamily Z member 1)
- TGM3 (transglutaminase 3)
- SLURP1 (secreted LY6/PLAUR domain containing 1)
- KEAP1 (kelch like ECH associated protein 1)
- EVPL (envoplakin)
- KRT78 (keratin 78)
- CYSRT1 (cysteine rich tail 1)
- ACER1 (alkaline ceramidase 1)
- AP1M2 (adaptor related protein complex 1 subunit mu 2)
- ZNF185 (zinc finger protein 185 with LIM domain)
- DYNAP (dynactin associated protein)
- IVL (involucrin)
- SCEL (sciellin)
- MSX1 (msh homeobox 1)
- NDUFS6 (NADH:ubiquinone oxidoreductase subunit S6)
- USH1G (USH1 protein network component sans)
- FAM25G (family with sequence similarity 25 member G)
- SPRR3 (small proline rich protein 3)
- IL36A (interleukin 36 alpha)
- KRT4 (keratin 4)
- CDC37 (cell division cycle 37, HSP90 cochaperone)
- KRT72 (keratin 72)
- C6orf132 (chromosome 6 open reading frame 132)
- TGM1 (transglutaminase 1)
- MUC21 (mucin 21, cell surface associated)
- RHCG (Rh family C glycoprotein)
- PITX1 (paired like homeodomain 1)
- CRNN (cornulin)
- RAET1L (retinoic acid early transcript 1L)
- KPRP (keratinocyte proline rich protein)
- HSPBP1 (HSPA (Hsp70) binding protein 1)
- KRT76 (keratin 76)
- PRSS27 (serine protease 27)
- RNF223 (ring finger protein 223)
- PGLYRP3 (peptidoglycan recognition protein 3)
- CRCT1 (cysteine rich C-terminal 1)
- YIPF2 (Yip1 domain family member 2)
- SPRR2A (small proline rich protein 2A)
- TTC22 (tetratricopeptide repeat domain 22)
- CCT5 (chaperonin containing TCP1 subunit 5)
- NCCRP1 (NCCRP1, F-box associated domain containing)
- CXCR2 (C-X-C motif chemokine receptor 2)
- CARM1 (coactivator associated arginine methyltransferase 1)
- TMPRSS11E (transmembrane serine protease 11E)
- CNFN (cornifelin)
- ENDOU (endonuclease, poly(U) specific)
- CLDN17 (claudin 17)
- SPRR2D (small proline rich protein 2D)
- FAM25A (family with sequence similarity 25 member A)
- GLTP (glycolipid transfer protein)
- ALOX12 (arachidonate 12-lipoxygenase, 12S type)
- FAM25C (family with sequence similarity 25 member C)
- MAL (mal, T cell differentiation protein (MAL blood group))
- SDR9C7 (short chain dehydrogenase/reductase family 9C member 7)
- CSTA (cystatin A)
- SUN5 (Sad1 and UNC84 domain containing 5)
- GBP6 (guanylate binding protein family member 6)
- CSTB (cystatin B)
- WNT5B (Wnt family member 5B)
